Organism: Homo sapiens
Source: MSigDB 2026.2.Hs, GO biological process

Members (5):
- ALDH1A2 (aldehyde dehydrogenase 1 family member A2)
- ALDH1A1 (aldehyde dehydrogenase 1 family member A1)
- CYP1A1 (cytochrome P450 family 1 subfamily A member 1)
- DHRS9 (dehydrogenase/reductase 9)
- ALDH1A3 (aldehyde dehydrogenase 1 family member A3)

Set: GOBP_9_CIS_RETINOIC_ACID_METABOLIC_PROCESS
9-cis-retinoic acid metabolic process
Exact source: GO:0042905
